Organism: Homo sapiens
Source: Harmonizome dataset GO Biological Process Annotations 2015
Set type: biological process

Genes (3564):
A2M AAAS AAGAB AAK1 ABAT ABCA1 ABCA10 ABCA12 ABCA13 ABCA2 ABCA3 ABCA4 ABCA5 ABCA6 ABCA7 ABCA8 ABCA9 ABCB1 ABCB10 ABCB11 ABCB4 ABCB5 ABCB6 ABCB7 ABCB8
ABCB9 ABCC1 ABCC10 ABCC11 ABCC12 ABCC2 ABCC3 ABCC4 ABCC5 ABCC6 ABCC8 ABCC9 ABCD1 ABCD2 ABCD3 ABCD4 ABCF2 ABCG1 ABCG2 ABCG4 ABCG5 ABCG8 ABL2 ABRA ACACA
ACACB ACAP1 ACBD3 ACBD5 ACD ACE ACHE ACKR2 ACKR3 ACKR4 ACO1 ACR ACSL1 ACSL3 ACSL4 ACSL6 ACTN1 ACTN2 ACTN4 ACTR1A ACTR2 ACTR3 ACVR2B ADA ADAMTS8
ADAMTS9 ADCY1 ADCY2 ADCY3 ADCY4 ADCY5 ADCY6 ADCY7 ADCY8 ADCY9 ADCYAP1 ADGB ADHFE1 ADM ADORA1 ADORA2A ADORA3 ADRA1A ADRA2A ADRB2 ADRB3 AFM AFP AFTPH AGAP1
AGAP2 AGAP3 AGFG1 AGR2 AGT AGTR2 AGXT AHCTF1 AHCYL1 AHI1 AHSG AIM2 AIP AKAP12 AKAP13 AKAP3 AKAP5 AKAP6 AKAP9 AKR1C1 AKR1C3 AKR1C4 AKT1 AKT2 AKTIP
ALB ALDH5A1 ALDOA ALKBH5 ALMS1 ALOX15 ALS2 ALYREF AMBP AMN AMPH ANK1 ANK2 ANK3 ANKFY1 ANKH ANKRD27 ANKRD50 ANKRD54 ANO1 ANO10 ANO2 ANO3 ANO4 ANO5
ANO6 ANO7 ANO8 ANO9 ANP32A ANTXR2 ANXA1 ANXA11 ANXA2 ANXA3 ANXA6 AOC1 AOC3 AP1AR AP1B1 AP1G1 AP1G2 AP1M1 AP1M2 AP1S1 AP1S2 AP1S3 AP2A1 AP2A2 AP2B1
AP2M1 AP2S1 AP3B1 AP3B2 AP3D1 AP3M1 AP3M2 AP3S1 AP3S2 AP4B1 AP4E1 AP4M1 AP4S1 AP5B1 AP5M1 AP5S1 AP5Z1 APBA1 APBA2 APBA3 APLN APLP1 APOA1 APOA2 APOA5
APOB APOBEC1 APOBR APOC1 APOC2 APOC3 APOC4 APOD APOE APOF APOH APOL1 APOL2 APOL3 APOL4 APOL5 APOL6 APOLD1 APOM APOO APP APPBP2 APRT AQP1 AQP10
AQP11 AQP12A AQP12B AQP2 AQP3 AQP4 AQP5 AQP6 AQP7 AQP8 AQP9 AR ARAP3 ARC ARCN1 ARF1 ARF3 ARF4 ARF5 ARF6 ARFGAP1 ARFGAP2 ARFGAP3 ARFGEF1 ARFGEF2
ARFGEF3 ARFIP1 ARFRP1 ARHGAP21 ARHGAP27 ARHGAP33 ARHGAP44 ARHGEF2 ARHGEF9 ARID1A ARL1 ARL3 ARL4C ARL4D ARL6 ARL6IP1 ARL6IP5 ARMC1 ARR3 ARRB1 ARRB2 ARSB ARV1 ASGR1 ASGR2
ASIC1 ASIC2 ASIC3 ASIC4 ASIC5 ASIP ASPSCR1 ATCAY ATG10 ATG14 ATG16L1 ATG16L2 ATG3 ATG4A ATG4B ATG4C ATG4D ATG7 ATG9A ATL2 ATL3 ATOX1 ATP10A ATP10B ATP10D
ATP11A ATP11B ATP11C ATP12A ATP13A1 ATP13A2 ATP13A3 ATP13A4 ATP13A5 ATP1A1 ATP1A2 ATP1A3 ATP1A4 ATP1B1 ATP1B2 ATP1B3 ATP1B4 ATP2A1 ATP2A2 ATP2A3 ATP2B1 ATP2B2 ATP2B3 ATP2B4 ATP2C1
ATP2C2 ATP4A ATP4B ATP5F1A ATP5F1B ATP5F1C ATP5F1D ATP5F1E ATP5MC1 ATP5MC2 ATP5MC3 ATP5ME ATP5MF ATP5MG ATP5MGL ATP5PB ATP5PD ATP5PF ATP5PO ATP6AP1 ATP6AP1L ATP6V0A1 ATP6V0A2 ATP6V0A4 ATP6V0B
ATP6V0C ATP6V0D1 ATP6V0D2 ATP6V0E1 ATP6V0E2 ATP6V1A ATP6V1B1 ATP6V1B2 ATP6V1C1 ATP6V1C2 ATP6V1D ATP6V1E1 ATP6V1E2 ATP6V1F ATP6V1G1 ATP6V1G2 ATP6V1G3 ATP6V1H ATP7A ATP7B ATP8A1 ATP8A2 ATP8B1 ATP8B2 ATP8B3
ATP8B4 ATP9A ATP9B ATXN1 ATXN2 AVP AVPR2 AXIN1 AXL AZGP1 AZIN2 BAAT BAG6 BAIAP3 BAK1 BAX BBIP1 BBS1 BBS12 BBS2 BBS4 BBS5 BBS7 BBS9 BCAP29
BCAP31 BCAS3 BCL2 BCL2L1 BCL3 BCL6 BDKRB2 BDNF BECN1 BECN2 BEST1 BEST2 BEST3 BEST4 BET1 BET1L BHLHA15 BICD1 BICD2 BICDL1 BID BIN1 BLOC1S1 BLOC1S2 BLOC1S3
BLOC1S4 BLOC1S5 BLOC1S6 BLZF1 BMAL1 BNIP1 BNIP3 BRAF BRPF3 BRSK1 BRSK2 BSG BSND BSPRY BTF3 BTK BTN3A1 BTN3A2 BUD13 C2CD4A C2CD4B C2CD5 C9orf72 CA1 CA12
CA13 CA14 CA2 CA3 CA4 CA5A CA5B CA6 CA7 CA9 CACFD1 CACHD1 CACNA1A CACNA1B CACNA1C CACNA1D CACNA1E CACNA1F CACNA1G CACNA1H CACNA1I CACNA1S CACNA2D1 CACNA2D2 CACNA2D3
CACNA2D4 CACNB1 CACNB2 CACNB3 CACNB4 CACNG1 CACNG2 CACNG3 CACNG4 CACNG5 CACNG6 CACNG7 CACNG8 CAD CADPS CADPS2 CALCR CALCRL CALHM1 CALHM2 CALHM3 CALHM4 CALHM5 CALHM6 CALR
CALU CALY CAMK1 CAMK2A CAMK2B CAMK2G CAMK4 CANX CAP1 CARMIL2 CARTPT CASC3 CASK CASP1 CASQ1 CASQ2 CASR CATSPER1 CATSPER2 CATSPER3 CATSPER4 CAV1 CAV2 CAV3 CBLB
CBLIF CBLN1 CBLN4 CCDC22 CCDC91 CCDC93 CCHCR1 CCKBR CCL19 CCL21 CCL3 CCL5 CCL8 CCN2 CCNB1 CCND1 CCR1 CCR5 CCR7 CCS CCT2 CCT3 CCT4 CCT5 CCT6A
CCT6B CCT7 CCT8 CCT8L2 CD14 CD163 CD163L1 CD209 CD24 CD274 CD300LG CD302 CD36 CD3G CD40LG CD5 CD5L CD6 CD63 CD74 CD9 CD93 CDC23 CDC37 CDC40
CDC42 CDC42BPA CDC42SE1 CDC42SE2 CDC50A CDC50B CDC7 CDCA5 CDCA8 CDH1 CDH17 CDH23 CDK16 CDK2 CDK5 CDK5RAP2 CDKN1B CDO1 CDX2 CEACAM4 CEBPE CECR2 CELSR2 CENPA CENPE
CENPF CEP131 CEP290 CEP41 CEP55 CEP57 CERK CERT1 CETP CFD CFHR4 CFI CFL1 CFTR CHAT CHCHD4 CHERP CHGA CHI3L1 CHIC1 CHIC2 CHKA CHM CHML CHMP1A
CHMP1B CHMP2A CHMP2B CHMP4A CHMP4B CHMP4C CHMP5 CHMP6 CHMP7 CHP1 CHP2 CHRFAM7A CHRM1 CHRM3 CHRM5 CHRNA1 CHRNA10 CHRNA2 CHRNA3 CHRNA4 CHRNA5 CHRNA6 CHRNA9 CHRNB1 CHRNB2
CHRNB3 CHRNB4 CHRND CHRNE CHRNG CHTOP CHUK CILK1 CITED1 CKAP5 CKLF CLASP1 CLCA1 CLCA2 CLCA4 CLCC1 CLCN1 CLCN2 CLCN3 CLCN4 CLCN5 CLCN6 CLCN7 CLCNKA CLCNKB
CLDN10 CLDN15 CLDN16 CLEC10A CLEC4F CLEC4M CLEC9A CLIC1 CLIC2 CLIC3 CLIC4 CLIC5 CLIC6 CLINT1 CLIP1 CLIP3 CLN3 CLN8 CLNS1A CLTA CLTB CLTC CLTCL1 CLU CLVS1
CLVS2 CNGA1 CNGA2 CNGA3 CNGA4 CNGB1 CNGB3 CNIH1 CNIH4 CNNM1 CNNM2 CNNM3 CNNM4 CNTN2 CNTNAP1 COA6 COG1 COG2 COG3 COG4 COG5 COG6 COG7 COG8 COL1A1
COL1A2 COL3A1 COL4A1 COL4A2 COLEC11 COLEC12 COMMD1 COMMD3 COMMD9 COPA COPB1 COPB2 COPE COPG1 COPG2 COPS5 COPZ1 COPZ2 CORO1A CORO1C COX10 COX11 COX15 COX17 COX18
COX4I1 COX4I2 COX5A COX5B COX6A1 COX6A2 COX6B1 COX6B2 COX6C COX7A1 COX7A2 COX7A2L COX7B COX7B2 COX7C COX8A COX8C COXFA4 CP CPLANE2 CPLX1 CPLX2 CPLX3 CPLX4 CPNE1
CPNE3 CPNE6 CPNE7 CPSF1 CPSF2 CPSF3 CPT1A CPT1B CPT2 CPTP CRABP1 CRABP2 CRACR2A CRACR2B CRAT CREB1 CREB3L2 CREBRF CRHBP CRHR1 CRIPT CROT CRTC2 CRYM CSE1L
CSF2 CSN1S1 CSN2 CSN3 CSNK1A1 CSNK1A1L CSNK1D CSNK1G1 CSNK1G2 CSNK1G3 CSPG5 CTNNB1 CTNS CTSA CTTN CUBN CUL3 CUL5 CUTC CXADR CXCL10 CXCL16 CXCL8 CXCR1 CXCR2
CYB561 CYB5A CYB5R4 CYBB CYBRD1 CYCS CYGB CYP27B1 CYP7A1 CYP7B1 CYSLTR1 CYTH1 CYTH2 CYTH3 CYTH4 DAB2 DAG1 DBI DBNL DCLK1 DCTN1 DCTN2 DCTN4 DDC DDI2
DDIT3 DDOST DDR1 DDX19A DDX19B DDX25 DDX39A DDX39B DENND1A DENND1B DENND2A DENND3 DENND4C DENND5A DERL1 DERL2 DGKD DHODH DHX38 DISP1 DLG4 DLGAP5 DMAC2L DMBT1 DMTN
DNAJA1 DNAJC13 DNAJC14 DNAJC15 DNAJC17 DNAJC19 DNAJC27 DNAJC5 DNAJC6 DNER DNLZ DNM1 DNM1L DNM2 DNM3 DOC2A DOC2B DOCK2 DOP1A DOP1B DPY30 DPYSL2 DRD1 DRD2 DRD3
DRD4 DTNBP1 DUOXA1 DUOXA2 DUSP16 DVL1 DYNC1H1 DYNC1I1 DYNC1I2 DYNC1LI1 DYNC1LI2 DYNC2H1 DYNLL1 DYNLL2 DYNLRB1 DYNLRB2 DYNLT1 DYNLT2 DYNLT3 EBP ECT2 EDN1 EDN3 EDNRA EDNRB
EEA1 EGF EGFR EGR2 EHD1 EHD2 EHD3 EHD4 EIF2AK3 EIF2D EIF4A3 EIF4E EIF4ENIF1 EIF5A EIF5A2 EIF5AL1 EIF6 ELANE ELMO3 ELMOD1 ELMOD2 ELMOD3 EMB EMP2 ENAH
ENDOU ENG ENPP1 ENPP2 ENPP3 ENSA ENTR1 ENY2 EPG5 EPN1 EPN2 EPS15 EPS15L1 EQTN ERBB4 ERBIN ERC1 ERGIC1 ERGIC2 ERGIC3 ERO1A ERP29 ESPL1 ESYT1 ESYT2
ESYT3 EVI5 EXOC1 EXOC2 EXOC3 EXOC3L1 EXOC3L2 EXOC3L4 EXOC4 EXOC5 EXOC6 EXOC6B EXOC7 EXOC8 EYA1 EZR F11R F13A1 F2R F2RL1 F5 F8 FABP1 FABP12 FABP2
FABP3 FABP4 FABP5 FABP6 FABP7 FABP9 FAM3B FBLN5 FBXO22 FBXO7 FBXO8 FCER1A FCER1G FCGRT FCHO1 FCHO2 FEZ1 FFAR1 FFAR4 FGA FGB FGF10 FGF2 FGF7 FGF9
FGFR2 FGG FHIP1B FIS1 FKBP15 FKBP1A FKBP1B FKBP4 FLNA FLOT1 FLOT2 FLVCR1 FLVCR2 FMN2 FMR1 FN1 FNBP1 FNBP1L FOLR1 FOLR2 FOLR3 FOXB1 FOXP1 FRAS1 FTH1
FTHL17 FTL FTMT FURIN FUZ FXN FXYD1 FXYD2 FXYD3 FXYD4 FXYD5 FXYD7 FYB1 FYCO1 FYN FYRD1 FYTTD1 FZD4 G3BP1 G3BP2 G6PC1 G6PC2 G6PC3 GABARAP GABARAPL2
GABRA1 GABRA2 GABRA3 GABRA4 GABRA5 GABRA6 GABRB1 GABRB2 GABRB3 GABRD GABRE GABRG1 GABRG2 GABRG3 GABRP GABRQ GABRR1 GABRR2 GABRR3 GAD1 GAD2 GAK GAL GAPVD1 GAR1
GAS6 GATA2 GATA3 GBF1 GC GCC1 GCC2 GCGR GCK GCKR GCNT3 GDAP1 GDI1 GDI2 GEM GET1 GET3 GET4 GFER GGA1 GGA2 GGA3 GH1 GHR GHRH
GHRHR GHRL GHSR GIPC1 GJA1 GJA10 GJA3 GJA4 GJA5 GJA8 GJB1 GJB2 GJB3 GJC1 GJC2 GJD2 GJD3 GLE1 GLRA1 GLRA2 GLRA3 GLRA4 GLRB GLS GLS2
GLTP GLUL GM2A GNAI3 GNPTAB GOLGA1 GOLGA3 GOLGA4 GOLGA5 GOLGA7 GOLIM4 GOLPH3 GOLT1A GOLT1B GOPC GORASP1 GOSR1 GOSR2 GOT2 GP2 GPAM GPAT4 GPD1 GPIHBP1 GPLD1
GPM6A GPM6B GPR119 GPR143 GPR155 GPRASP1 GPSM2 GRB2 GRIA1 GRIA2 GRIA3 GRIA4 GRID1 GRID2 GRIK1 GRIK2 GRIK3 GRIK4 GRIK5 GRIN1 GRIN2A GRIN2B GRIN2C GRIN2D GRIN3A
GRIN3B GRK2 GRK3 GRK4 GRM2 GRM4 GRM7 GRPEL1 GRPEL2 GSK3B GUCA1B GUCA2B GUK1 GULP1 H1-5 HABP4 HAP1 HAS2 HBB HBD HBE1 HBG1 HBG2 HBM HBQ1
HBZ HCK HCN1 HCN2 HCN3 HCN4 HDAC6 HDLBP HEPH HEPHL1 HERC1 HERC2 HES1 HFE HGF HGS HGSNAT HHEX HHIPL1 HID1 HIF1A HIKESHI HINFP HIP1 HIP1R
HK1 HK2 HK3 HMGXB4 HMOX1 HMOX2 HNF1A HNF1B HNRNPA1 HNRNPA1L2 HNRNPA2B1 HOMER3 HOOK1 HOOK2 HOOK3 HP HPN HPR HPS1 HPS4 HPX HRAS HRG HRH2 HRH3
HSP90AA1 HSP90B1 HSPA4 HSPA5 HSPA8 HSPA9 HSPH1 HTATIP2 HTR1B HTR2A HTR2B HTR2C HTR3A HTR3B HTR3C HTR3D HTR3E HTT HVCN1 HYAL2 HYOU1 IBTK ICA1 ICAM5 ICMT
IFIT1 IFNG IFT122 IFT140 IFT20 IFT22 IFT25 IFT27 IFT43 IFT46 IFT52 IFT54 IFT56 IFT57 IFT70A IFT70B IFT74 IFT81 IGF1 IGF2 IGF2BP1 IGF2BP2 IGF2BP3 IGF2R IKBKG
IL1RAPL1 IL1RN IL6 ILDR1 ILDR2 ING1 INHBA INPP5K INPPL1 INS INSC IP6K2 IPCEF1 IPO11 IPO13 IPO4 IPO5 IPO7 IPO8 IPO9 IQSEC1 IQSEC2 IQSEC3 IREB2 IRF8
IST1 ITGA2 ITGA2B ITGA8 ITGAV ITGB1 ITGB1BP1 ITGB3 ITPR1 ITPR2 ITPR3 ITSN1 ITSN2 IWS1 JAGN1 JAK2 JAK3 JAKMIP1 JHY JPH1 JPH2 JPH3 JPH4 JUN JUP
KALRN KASH5 KATNB1 KCNA1 KCNA10 KCNA2 KCNA3 KCNA4 KCNA5 KCNA6 KCNA7 KCNAB1 KCNAB2 KCNAB3 KCNB1 KCNB2 KCNC1 KCNC2 KCNC3 KCNC4 KCND1 KCND2 KCND3 KCNE1 KCNE2
KCNE3 KCNE4 KCNE5 KCNF1 KCNG1 KCNG2 KCNG3 KCNG4 KCNH1 KCNH2 KCNH3 KCNH4 KCNH5 KCNH6 KCNH7 KCNH8 KCNIP1 KCNIP2 KCNIP3 KCNIP4 KCNJ1 KCNJ10 KCNJ11 KCNJ12 KCNJ13
KCNJ14 KCNJ15 KCNJ16 KCNJ2 KCNJ3 KCNJ4 KCNJ5 KCNJ6 KCNJ8 KCNJ9 KCNK1 KCNK10 KCNK12 KCNK13 KCNK15 KCNK16 KCNK17 KCNK18 KCNK2 KCNK3 KCNK4 KCNK5 KCNK6 KCNK7 KCNK9
KCNMA1 KCNMB1 KCNMB2 KCNMB3 KCNMB4 KCNN1 KCNN2 KCNN3 KCNN4 KCNQ1 KCNQ2 KCNQ3 KCNQ4 KCNQ5 KCNS1 KCNS2 KCNS3 KCNT1 KCNT2 KCNU1 KCNV1 KCNV2 KDELR1 KDELR2 KDELR3
KHSRP KIDINS220 KIF13A KIF13B KIF14 KIF16B KIF17 KIF18A KIF1A KIF1B KIF1C KIF20A KIF22 KIF2C KIF3A KIF3B KIF3C KIF4A KIF5A KIF5B KIF5C KIFAP3 KIFBP KIFC1 KISS1R
KIT KLC1 KLC2 KLC3 KLF15 KLHL12 KLHL20 KLHL3 KLRF2 KNG1 KPNA1 KPNA2 KPNA3 KPNA4 KPNA5 KPNA6 KPNA7 KPNB1 KRT18 KXD1 LACRT LAMA5 LAMP1 LAMP2 LAPTM4A
LAPTM4B LAPTM5 LASP1 LAT LAT2 LAX1 LBP LCA5 LCAT LCK LCN1 LCN10 LCN12 LCN15 LCN2 LCN8 LCN9 LCP2 LDLR LDLRAD3 LDLRAP1 LEFTY2 LEP LGALS3BP LGI3
LHFPL5 LILRB1 LIMS1 LIN7A LIN7B LIN7C LIPC LIPG LLGL1 LLGL2 LMAN1 LMAN2 LMAN2L LMBR1L LMBRD1 LMF1 LMNA LMTK2 LONP2 LOXHD1 LOXL2 LOXL3 LOXL4 LRBA LRP1
LRP10 LRP12 LRP1B LRP2 LRP3 LRP4 LRP5 LRP6 LRP8 LRPAP1 LRPPRC LRRC26 LRRC38 LRRC52 LRRC55 LRRC8A LRRC8B LRRC8C LRRC8D LRRC8E LRRK2 LRSAM1 LRWD1 LSG1 LTBP2
LTBP4 LTF LY6E LYN LYST LYVE1 LZTFL1 LZTS2 M6PR MACF1 MACIR MACROH2A1 MACROH2A2 MAFA MAGI2 MAGOH MAGOHB MAGT1 MAL MALT1 MAMDC4 MAOA MAP1B MAP1S MAP2K1
MAP4 MAP6 MAPK1 MAPK3 MAPK8IP1 MAPK8IP3 MAPK9 MAPKAPK2 MAPKAPK3 MAPT MARCHF2 MARCHF3 MARCO MASP1 MB MC4R MCC MCFD2 MCL1 MCM3AP MCOLN1 MCOLN2 MCOLN3 MCU MCUB
MCUR1 MDM2 MECP2 MED1 MELTF MEP1B MERTK MFF MFN2 MFSD1 MFSD12 MFSD2A MFSD2B MFSD6 MFSD8 MGARP MGRN1 MIA3 MIB1 MICAL3 MICALL1 MICALL2 MICU1 MICU2 MILR1
MIP MITD1 MKKS MLC1 MLH1 MLPH MLX MLXIP MMGT1 MMP7 MMRN1 MOAP1 MOB4 MOGAT2 MON1B MON2 MOS MPC1 MPC1L MPC2 MPDU1 MPPE1 MRC1 MRC2 MREG
MRGPRX2 MRPL18 MRS2 MS4A12 MS4A2 MSR1 MT-ATP6 MT-ATP8 MT-CO1 MT-CO2 MT-CO3 MT-CYB MT3 MTCH1 MTERF4 MTM1 MTMR12 MTMR6 MTTP MTX1 MTX2 MTX3 MVB12A MVB12B MVP
MX2 MYADM MYB MYBBP1A MYC MYH10 MYH9 MYL12A MYO10 MYO18A MYO1B MYO1C MYO1D MYO1E MYO1F MYO1G MYO5A MYO5B MYO6 MYO7A MYRIP NACA2 NACAD NAGPA NALCN
NAPA NAPB NAPG NASP NBAS NBEA NBEAL2 NCALD NCBP1 NCBP2 NCF1 NCKIPSD NCOA1 NCS1 NDC1 NDC80 NDE1 NDEL1 NDUFA13 NDUFA9 NECAB3 NECAP1 NECAP2 NECTIN1 NECTIN2
NEDD4 NEDD4L NEFL NEFM NEMF NEURL1 NEUROD1 NFATC1 NFKBIA NFKBIE NGB NGFR NHERF1 NHERF4 NIPA1 NIPA2 NIPAL1 NIPAL2 NIPAL3 NIPAL4 NISCH NKD2 NLGN1 NLGN3 NLRC4
NLRP3 NMB NMD3 NME1 NME7 NMT2 NMU NMUR1 NMUR2 NNAT NNT NOC2L NOD2 NOL3 NOL6 NOP58 NOSTRIN NOTCH1 NOTCH2 NOX1 NOX5 NPC1 NPC1L1 NPC2 NPFF
NPM1 NPNT NPPB NPR1 NPR3 NPTX1 NPY NPY2R NR1H3 NR1I2 NRAS NRBP1 NRP1 NRXN1 NRXN2 NRXN3 NSF NSMAF NSRP1 NTN1 NTRK2 NUDT4 NUMA1 NUP107 NUP133
NUP153 NUP155 NUP160 NUP188 NUP205 NUP210 NUP214 NUP35 NUP37 NUP42 NUP43 NUP50 NUP54 NUP58 NUP62 NUP62CL NUP85 NUP88 NUP93 NUP98 NUS1 NUSAP1 NUTF2 NXF1 NXF3
NXF5 NXT1 NXT2 OAZ1 OAZ3 OBP2A OBP2B OCA2 OGA OLFM2 OLR1 OPA1 OPHN1 OPRD1 OPRM1 OPTN OR1D2 ORAI1 ORAI3 ORM1 ORM2 OS9 OSBP OSBP2 OSBPL10
OSBPL11 OSBPL1A OSBPL2 OSBPL3 OSBPL5 OSBPL6 OSBPL7 OSBPL8 OSBPL9 OSCP1 OSTM1 OTOF OXA1L OXTR P2RX1 P2RX2 P2RX3 P2RX4 P2RX5 P2RX6 P2RX7 P2RY12 P2RY4 P2RY6 PABPN1
PACS1 PACS2 PACSIN1 PACSIN2 PACSIN3 PAEP PAFAH1B1 PAK1 PALM PALS1 PAM16 PAN3 PANX1 PANX2 PANX3 PARD3 PARK7 PARP4 PAX6 PCLO PCM1 PCSK4 PCSK5 PCSK6 PCSK9
PCTP PCYOX1 PDCD10 PDCD6 PDCD6IP PDE2A PDGFA PDGFB PDIA3 PDIA4 PDIA6 PDLIM7 PDPN PDX1 PDZD11 PDZK1 PEA15 PECAM1 PEX1 PEX10 PEX12 PEX14 PEX16 PEX19 PEX2
PEX26 PEX3 PEX5 PEX5L PEX6 PEX7 PF4 PFN1 PGAP1 PGAP2 PGBD1 PHAX PHETA1 PHETA2 PHIP PI4K2A PI4KB PICALM PICK1 PIEZO1 PIEZO2 PIGR PIK3C2A PIK3C3 PIK3CD
PIK3CG PIK3R1 PIK3R2 PIK3R4 PIKFYVE PINX1 PIP5K1A PIP5K1C PITPNA PITPNB PITPNC1 PITPNM1 PITPNM2 PITPNM3 PKD1 PKD1L1 PKD1L2 PKD1L3 PKD2 PKD2L1 PKD2L2 PKDCC PKDREJ PKP2 PKP3
PLA2G10 PLA2G1B PLA2G3 PLA2G4A PLA2G4F PLA2G5 PLA2R1 PLAT PLCD4 PLCG2 PLCZ1 PLD2 PLD4 PLEK PLEKHA1 PLEKHA8 PLEKHF2 PLG PLIN2 PLIN3 PLK1 PLLP PLN PLP2 PLTP
PML PMP2 PMPCA PMPCB PNLIP PNP PNPLA8 PNPT1 POFUT3 POLA2 POLDIP3 POLR2D POM121 POPDC1 POU1F1 POU2F2 PPARA PPARD PPARG PPAT PPBP PPFIA1 PPFIA2 PPFIA3 PPFIA4
PPIA PPID PPP1R10 PPP3CA PPP3CB PPT1 PPY PRAF2 PREB PRELID1 PRELID2 PRELID3A PRELID3B PRF1 PRG4 PRICKLE1 PRIMA1 PRKAA2 PRKAB2 PRKACA PRKACB PRKACG PRKAG2 PRKAG3 PRKAR1A
PRKAR1B PRKAR2A PRKAR2B PRKCB PRKCE PRKCI PRKCZ PRKD1 PRKG2 PRKN PRL PRLR PROS1 PRSS12 PSAP PSD PSD2 PSD3 PSD4 PSEN1 PSEN2 PSRC1 PSTPIP1 PTCH1 PTGDS
PTGER3 PTGES2 PTK2 PTPN23 PTPRC PTPRG PTPRN PTTG1IP PUM1 PYCARD QKI RAB10 RAB11A RAB11B RAB11FIP1 RAB11FIP2 RAB11FIP3 RAB11FIP4 RAB11FIP5 RAB12 RAB13 RAB14 RAB15 RAB17 RAB18
RAB19 RAB1A RAB1B RAB20 RAB21 RAB22A RAB23 RAB24 RAB25 RAB26 RAB27A RAB27B RAB29 RAB2A RAB2B RAB30 RAB31 RAB32 RAB33A RAB33B RAB34 RAB35 RAB36 RAB37 RAB38
RAB39A RAB39B RAB3A RAB3B RAB3C RAB3D RAB3GAP1 RAB3GAP2 RAB3IL1 RAB3IP RAB40A RAB40AL RAB40B RAB40C RAB41 RAB42 RAB43 RAB4A RAB4B RAB5A RAB5B RAB5C RAB6A RAB6B RAB6C
RAB7A RAB7B RAB8A RAB8B RAB9A RAB9B RABEP1 RABEP2 RABEPK RABGEF1 RABIF RABL2A RABL2B RABL3 RACGAP1 RAE1 RAF1 RALA RALBP1 RAMP1 RAMP2 RAMP3 RAN RANBP1 RANBP17
RANBP2 RANBP3 RANBP3L RANBP6 RANGRF RAP1A RAP2A RAPGEF4 RARA RARB RARG RASA3 RASEF RASGRP1 RASSF9 RBFOX1 RBM15B RBM22 RBM8A RBP1 RBP2 RBP3 RBP4 RBP5 RBP7
RBPJ RBSN REEP1 REEP2 REP15 REPS1 RER1 RERE REST RFFL RFT1 RFTN1 RFTN2 RGP1 RGPD1 RGPD2 RGPD3 RGPD4 RGPD8 RGS14 RHAG RHBDF1 RHBDF2 RHBG RHCE
RHCG RHD RHOB RHOBTB3 RHOD RHOT1 RHOT2 RIC1 RILP RILPL1 RILPL2 RIMS1 RIMS2 RIMS3 RIMS4 RIN1 RIN2 RIN3 RINL RINT1 RITA1 RLBP1 RNF126 RNF19B RNPS1
ROPN1B RP2 RPAIN RPGR RPH3A RPH3AL RPL10 RPL10A RPL11 RPL12 RPL13 RPL13A RPL14 RPL15 RPL18 RPL18A RPL19 RPL21 RPL22 RPL23 RPL23A RPL24 RPL26 RPL26L1 RPL27
RPL27A RPL28 RPL29 RPL3 RPL30 RPL31 RPL32 RPL34 RPL35 RPL35A RPL36 RPL36A RPL37 RPL37A RPL38 RPL39 RPL3L RPL4 RPL41 RPL5 RPL6 RPL7 RPL7A RPL8 RPL9
RPLP0 RPLP1 RPLP2 RPN1 RPN2 RPS10 RPS11 RPS12 RPS13 RPS14 RPS15 RPS15A RPS16 RPS17 RPS18 RPS19 RPS2 RPS20 RPS21 RPS23 RPS24 RPS25 RPS27 RPS27A RPS28
RPS29 RPS3 RPS3A RPS4X RPS4Y1 RPS5 RPS6 RPS7 RPS8 RPS9 RPSA RRBP1 RRS1 RSRC1 RTN2 RTN3 RTP1 RTP2 RTP3 RTP4 RTRAF RUBCN RUFY1 RUVBL2 RXRA
RXRB RXRG RYR1 RYR2 RYR3 S100A10 S100A12 S100A13 S100A6 SAA1 SAMM50 SAR1A SAR1B SARAF SARNP SBSPON SCAMP1 SCAMP2 SCAMP3 SCAMP4 SCAMP5 SCARA3 SCARA5 SCARB1 SCARB2
SCARF1 SCARF2 SCFD1 SCFD2 SCG2 SCG3 SCG5 SCGB3A2 SCIN SCN10A SCN11A SCN1A SCN1B SCN2A SCN2B SCN3A SCN3B SCN4A SCN4B SCN5A SCN7A SCN8A SCN9A SCNN1A SCNN1B
SCNN1D SCNN1G SCO1 SCO2 SCP2 SCRIB SCRN1 SCRN2 SCRN3 SCT SCYL1 SCYL2 SDAD1 SDCBP SDCBP2 SDF4 SEC11A SEC11C SEC13 SEC14L1 SEC14L2 SEC14L3 SEC14L4 SEC14L5 SEC14L6
SEC16A SEC16B SEC22A SEC22B SEC22C SEC23A SEC23B SEC23IP SEC24A SEC24B SEC24C SEC24D SEC31A SEC31B SEC61A1 SEC61A2 SEC61B SEC61G SEC62 SEC63 SEH1L SELENBP1 SELENOK SELENOS SELP
SENP2 SERAC1 SERINC1 SERINC2 SERINC3 SERINC5 SERP1 SERP2 SERPINA1 SERPINA5 SERPINA6 SERPINA7 SERPINE1 SERPINE2 SERPINF2 SERPING1 SESN2 SET SFT2D1 SFT2D2 SFT2D3 SFTPA1 SFTPD SFXN1 SFXN2
SFXN3 SFXN4 SFXN5 SGF29 SGIP1 SGK1 SGK2 SGSM2 SGSM3 SH3BP4 SH3D19 SH3GL1 SH3GL2 SH3GL3 SH3KBP1 SHH SHROOM2 SIDT1 SIDT2 SIGLEC1 SIGMAR1 SIL1 SIX2 SIX3 SLBP
SLC10A1 SLC10A2 SLC10A3 SLC10A4 SLC10A5 SLC10A6 SLC10A7 SLC11A1 SLC11A2 SLC12A1 SLC12A2 SLC12A3 SLC12A4 SLC12A5 SLC12A6 SLC12A7 SLC12A8 SLC12A9 SLC13A1 SLC13A2 SLC13A3 SLC13A4 SLC13A5 SLC14A1 SLC14A2
SLC15A1 SLC15A2 SLC15A3 SLC15A4 SLC15A5 SLC16A1 SLC16A10 SLC16A11 SLC16A12 SLC16A13 SLC16A14 SLC16A2 SLC16A3 SLC16A4 SLC16A5 SLC16A6 SLC16A7 SLC16A8 SLC16A9 SLC17A1 SLC17A2 SLC17A3 SLC17A4 SLC17A5 SLC17A6
SLC17A7 SLC17A8 SLC17A9 SLC18A1 SLC18A2 SLC18A3 SLC18B1 SLC19A1 SLC19A2 SLC19A3 SLC19A4P SLC1A1 SLC1A2 SLC1A3 SLC1A4 SLC1A5 SLC1A6 SLC1A7 SLC20A1 SLC20A2 SLC22A1 SLC22A10 SLC22A11 SLC22A12 SLC22A13
SLC22A14 SLC22A15 SLC22A16 SLC22A17 SLC22A2 SLC22A20P SLC22A23 SLC22A24 SLC22A25 SLC22A3 SLC22A4 SLC22A5 SLC22A6 SLC22A7 SLC22A8 SLC22A9 SLC23A1 SLC23A2 SLC23A3 SLC24A1 SLC24A2 SLC24A3 SLC24A4 SLC24A5 SLC25A1
SLC25A10 SLC25A11 SLC25A12 SLC25A13 SLC25A14 SLC25A15 SLC25A16 SLC25A17 SLC25A18 SLC25A19 SLC25A2 SLC25A20 SLC25A21 SLC25A22 SLC25A23 SLC25A24 SLC25A25 SLC25A26 SLC25A27 SLC25A28 SLC25A29 SLC25A3 SLC25A30 SLC25A31 SLC25A32
SLC25A33 SLC25A34 SLC25A35 SLC25A36 SLC25A37 SLC25A38 SLC25A39 SLC25A4 SLC25A40 SLC25A41 SLC25A42 SLC25A43 SLC25A44 SLC25A45 SLC25A46 SLC25A47 SLC25A48 SLC25A5 SLC25A51 SLC25A52 SLC25A53 SLC25A6 SLC26A1 SLC26A10P SLC26A11
SLC26A2 SLC26A3 SLC26A4 SLC26A5 SLC26A6 SLC26A7 SLC26A8 SLC26A9 SLC27A1 SLC27A2 SLC27A4 SLC27A5 SLC27A6 SLC28A1 SLC28A2 SLC28A3 SLC29A1 SLC29A2 SLC29A3 SLC29A4 SLC2A1 SLC2A10 SLC2A11 SLC2A12 SLC2A13
SLC2A14 SLC2A2 SLC2A3 SLC2A4 SLC2A5 SLC2A6 SLC2A7 SLC2A8 SLC2A9 SLC30A1 SLC30A10 SLC30A2 SLC30A3 SLC30A4 SLC30A5 SLC30A6 SLC30A7 SLC30A8 SLC30A9 SLC31A1 SLC31A2 SLC32A1 SLC33A1 SLC33A2 SLC34A1
SLC34A2 SLC34A3 SLC35A1 SLC35A2 SLC35A3 SLC35A4 SLC35A5 SLC35B1 SLC35B2 SLC35B3 SLC35B4 SLC35C1 SLC35D1 SLC35D2 SLC35D3 SLC35E1 SLC35F1 SLC35F2 SLC35F3 SLC35F4 SLC35F5 SLC35F6 SLC35G1 SLC35H1 SLC36A1
SLC36A2 SLC36A3 SLC36A4 SLC37A1 SLC37A2 SLC37A3 SLC37A4 SLC38A1 SLC38A10 SLC38A11 SLC38A2 SLC38A3 SLC38A4 SLC38A5 SLC38A6 SLC38A7 SLC38A8 SLC38A9 SLC39A1 SLC39A10 SLC39A11 SLC39A12 SLC39A13 SLC39A14 SLC39A2
SLC39A3 SLC39A4 SLC39A5 SLC39A6 SLC39A7 SLC39A8 SLC39A9 SLC3A1 SLC3A2 SLC40A1 SLC41A1 SLC41A2 SLC41A3 SLC43A1 SLC43A2 SLC43A3 SLC44A1 SLC44A2 SLC44A3 SLC44A4 SLC44A5 SLC45A3 SLC45A4 SLC46A1 SLC46A2
SLC46A3 SLC47A1 SLC47A2 SLC48A1 SLC49A3 SLC49A4 SLC4A1 SLC4A10 SLC4A11 SLC4A2 SLC4A3 SLC4A4 SLC4A5 SLC4A7 SLC4A8 SLC4A9 SLC50A1 SLC51A SLC51B SLC52A1 SLC52A2 SLC52A3 SLC5A1 SLC5A10 SLC5A11
SLC5A12 SLC5A2 SLC5A4 SLC5A5 SLC5A6 SLC5A7 SLC5A8 SLC5A9 SLC60A1 SLC60A2 SLC61A1 SLC66A1 SLC67A1 SLC67A2 SLC6A1 SLC6A11 SLC6A12 SLC6A13 SLC6A14 SLC6A15 SLC6A16 SLC6A17 SLC6A18 SLC6A19 SLC6A2
SLC6A20 SLC6A3 SLC6A4 SLC6A5 SLC6A6 SLC6A7 SLC6A8 SLC6A9 SLC71A1 SLC71A2 SLC75A1 SLC7A1 SLC7A10 SLC7A11 SLC7A13 SLC7A14 SLC7A2 SLC7A3 SLC7A4 SLC7A5 SLC7A6 SLC7A6OS SLC7A7 SLC7A8 SLC7A9
SLC8A1 SLC8A2 SLC8A3 SLC8B1 SLC9A1 SLC9A2 SLC9A3 SLC9A4 SLC9A5 SLC9A6 SLC9A7 SLC9A8 SLC9A9 SLC9B1 SLC9B2 SLC9C1 SLC9C2 SLC9D1 SLCO1A2 SLCO1B1 SLCO1B3 SLCO1B7 SLCO1C1 SLCO2A1 SLCO2B1
SLCO3A1 SLCO4A1 SLCO4C1 SLCO5A1 SLCO6A1 SLIT1 SLN SLU7 SMAD2 SMAD3 SMDT1 SMG1 SMG5 SMG6 SMG7 SMPD3 SMURF1 SMYD3 SNAP23 SNAP25 SNAP29 SNAP91 SNAPIN SNCA SNCG
SNF8 SNPH SNUPN SNX1 SNX10 SNX11 SNX12 SNX13 SNX14 SNX15 SNX16 SNX17 SNX18 SNX19 SNX2 SNX20 SNX21 SNX22 SNX24 SNX25 SNX27 SNX3 SNX30 SNX31 SNX32
SNX33 SNX4 SNX5 SNX6 SNX7 SNX8 SNX9 SOAT1 SOAT2 SOD1 SORBS1 SORL1 SORT1 SPAG9 SPARC SPAST SPCS1 SPCS2 SPCS3 SPDL1 SPESP1 SPG7 SPICE1 SPIRE1 SPIRE2
SPNS1 SPNS2 SPNS3 SPRN SPRY1 SPRY2 SPTBN1 SPTBN2 SPTBN4 SPTBN5 SPX SQSTM1 SRC SRCIN1 SRGN SRI SRP14 SRP19 SRP54 SRP68 SRP72 SRP9 SRPRA SRPRB SRRM1
SRSF1 SRSF10 SRSF11 SRSF12 SRSF2 SRSF3 SRSF4 SRSF5 SRSF6 SRSF7 SRSF9 SSC4D SSC5D SSNA1 SSR1 SSR2 SSR3 SSR4 SSX2IP STAB1 STAB2 STAM STAM2 STAP1 STAR
STARD10 STARD3 STARD4 STARD5 STARD6 STAT3 STAT5A STAT5B STATH STAU2 STEAP1 STEAP1B STEAP2 STEAP3 STEAP4 STIM1 STIM2 STK25 STOML2 STON2 STRA6 STRADA STRADB STX10 STX11
STX12 STX16 STX17 STX18 STX19 STX1A STX1B STX2 STX3 STX4 STX5 STX6 STX7 STX8 STXBP1 STXBP2 STXBP3 STXBP4 STXBP5 STXBP5L STXBP6 STYX SUN2 SUPT6H SURF1
SURF4 SUSD2 SV2A SV2B SV2C SVBP SVOP SVOPL SYCN SYK SYN1 SYN2 SYN3 SYNDIG1 SYNE1 SYNE2 SYNE3 SYNGR1 SYNGR2 SYNJ1 SYNPR SYNRG SYP SYPL1 SYPL2
SYS1 SYT1 SYT10 SYT11 SYT12 SYT13 SYT14 SYT16 SYT17 SYT2 SYT3 SYT4 SYT5 SYT6 SYT7 SYT8 SYT9 SYTL1 SYTL2 SYTL3 SYTL4 SYTL5 TACR2 TAF7 TAOK2
TAP1 TAP2 TAPBP TBC1D10A TBC1D10B TBC1D10C TBC1D14 TBC1D17 TBC1D20 TBC1D4 TBC1D5 TBCD TBX3 TC2N TCAF1 TCAF2 TCF7L2 TCIRG1 TCN1 TCN2 TCOF1 TCP1 TESC TEX261 TF
TFR2 TFRC TG TGFB1 TGFB2 TGFB3 TGFBR2 TGFBRAP1 TGM2 TGS1 TH THBS1 THOC1 THOC2 THOC3 THOC5 THOC6 THOC7 TIMM10 TIMM10B TIMM13 TIMM17A TIMM17B TIMM21 TIMM22
TIMM23 TIMM44 TIMM50 TIMM8A TIMM8B TIMM9 TIMP1 TINAG TINAGL1 TJP2 TLK1 TLN1 TLR2 TM9SF2 TMC1 TMC2 TMC3 TMC4 TMC5 TMC6 TMC7 TMC8 TMCO6 TMED1 TMED10
TMED2 TMED3 TMED4 TMED5 TMED6 TMED8 TMED9 TMEM106B TMEM115 TMEM165 TMEM201 TMEM266 TMEM37 TMEM38A TMEM38B TMEM63A TMEM63B TMEM63C TMEM79 TMEM9 TMF1 TMPRSS13 TMPRSS15 TMPRSS2 TMPRSS3
TMPRSS4 TMPRSS5 TMSB4X TNF TNFAIP2 TNFAIP3 TNFSF13B TNK2 TNKS TNP2 TNPO1 TNPO2 TNPO3 TOB1 TOM1 TOM1L1 TOM1L2 TOMM20 TOMM20L TOMM22 TOMM34 TOMM40 TOMM40L TOMM5 TOMM6
TOMM7 TOMM70 TOR1A TP53 TP73 TPCN1 TPCN2 TPD52 TPR TPT1 TPTE TPTE2 TRAF3IP2 TRAK1 TRAK2 TRAM1 TRAM1L1 TRAM2 TRAPPC1 TRAPPC10 TRAPPC11 TRAPPC12 TRAPPC2 TRAPPC2L TRAPPC3
TRAPPC3L TRAPPC4 TRAPPC5 TRAPPC6A TRAPPC6B TRAPPC8 TRDN TREM1 TRIAP1 TRIM27 TRIM3 TRIM36 TRIM72 TRIM9 TRIP10 TRIP11 TRIP4 TRNT1 TRPA1 TRPC1 TRPC3 TRPC4 TRPC4AP TRPC5 TRPC6
TRPC7 TRPM1 TRPM2 TRPM3 TRPM4 TRPM5 TRPM6 TRPM7 TRPM8 TRPS1 TRPV1 TRPV2 TRPV3 TRPV4 TRPV5 TRPV6 TSC1 TSC2 TSC22D3 TSG101 TSNARE1 TSNAX TSPAN1 TSPAN10 TSPAN14
TSPAN15 TSPAN17 TSPAN33 TSPAN5 TSPO TSPO2 TSPOAP1 TST TTC21B TTC8 TTN TTPA TTPAL TTR TTYH1 TTYH2 TTYH3 TUB TUBA1A TUBA1B TUBA1C TUBA4A TUBB TUBB1 TUBB2A
TUBB2B TUBB3 TUBB4A TUBB4B TUBB6 TULP1 TUSC2 TUSC3 TXLNA TXNDC5 TXNIP TYRO3 U2AF2 UBA52 UBAP1 UBB UBC UBE2O UBE2Q1 UBE3A UBL4A UCHL1 UCN UCP1 UCP2
UCP3 UEVLD UGT8 ULK1 UMPS UNC119 UNC119B UNC13A UNC13B UNC13C UNC13D UNC50 UNC79 UNC80 UNC93B1 UPF1 UPF2 UPF3A UPF3B UPK3A UPRT UQCR10 UQCR11 UQCRC1 UQCRFS1
UQCRH UQCRQ USE1 USF2 USO1 USP20 USP33 USP6NL UVRAG UXT VAMP1 VAMP2 VAMP3 VAMP4 VAMP5 VAMP7 VAMP8 VAPA VAPB VCL VCP VDAC1 VDAC2 VDAC3 VDR
VEGFA VEGFB VEGFC VEGFD VGF VIP VIPAS39 VLDLR VMP1 VPS11 VPS13A VPS13B VPS13C VPS13D VPS16 VPS18 VPS25 VPS26A VPS26B VPS26C VPS28 VPS29 VPS33A VPS33B VPS35
VPS35L VPS36 VPS37A VPS37B VPS37C VPS37D VPS39 VPS41 VPS45 VPS4A VPS4B VPS51 VPS52 VPS53 VPS54 VPS9D1 VRK1 VRK2 VRK3 VTA1 VTCN1 VTI1A VTI1B VTN VWF
WAS WASHC1 WASHC2A WASHC2C WASHC3 WASHC4 WASHC5 WASL WBP2 WDFY3 WDFY4 WDPCP WDR1 WDR19 WDR35 WFS1 WHAMM WNK1 WNK4 WNT4 WNT7A WRN WWP1 XBP1 XCL1
XCR1 XDH XK XPO1 XPO4 XPO5 XPO6 XPO7 XPOT YES1 YIF1A YIPF5 YKT6 YWHAB YWHAE YWHAG YWHAH YWHAQ YWHAZ ZACN ZC3H11A ZC3H3 ZDHHC13 ZDHHC15 ZDHHC17
ZDHHC3 ZFAND2B ZFAND6 ZFPL1 ZFYVE16 ZFYVE9 ZG16 ZMAT3 ZNF384 ZP2 ZP3 ZP4 ZW10 ZWINT

Gene set: establishment of localization
The directed movement of a cell, substance or cellular entity, such as a protein complex or organelle, to a specific location. (Gene Ontology, GO_0051234)
Link: http://amigo.geneontology.org/amigo/term/GO:0051234
